Organism: Homo sapiens
Source: miEAA, miRWalk GO mature

microRNAs (9):
- hsa-miR-215-5p
- hsa-miR-484
- hsa-miR-124-3p
- hsa-let-7b-5p
- hsa-miR-615-3p
- hsa-miR-335-5p
- hsa-miR-320a-3p
- hsa-miR-26b-5p
- hsa-miR-192-5p

microRNA set: GO0015811 l cystine transport
